protein localization to paranode region of axon
Mus musculus, Gene Ontology annotations

A cellular protein localization process in which a protein is transported to, or maintained at, the paranode region of an axon.

Identifier: GO:0002175
Synonyms: protein localisation to paranode region of axon
Parent terms: is a protein localization to axon
Aspect: biological process
Evidence codes: IMP mutant phenotype

Genes annotated directly (5):
- Ugt8a (UDP galactosyltransferase 8A): involved in, IMP PMID:16551741
- Epb41l3 (erythrocyte membrane protein band 4.1 like 3): involved in, IMP (occurs in central nervous system; has input Cntnap1) PMID:21632923; IMP (occurs in peripheral nervous system; has input Cntnap1) PMID:21632923; IMP (has input Cntnap1; occurs in neuron; occurs in neuron; has input Nfasc) PMID:21966409
- Cntnap1 (contactin associated protein-like 1): involved in, IMP PMID:16551741; IMP (has input Ank2) PMID:16687515; IMP PMID:19816196
- Mal (myelin and lymphocyte protein, T cell differentiation protein): involved in, IMP (has input Nfasc; has input Mag; has input Mbp) PMID:15337780
- Nfasc (neurofascin): acts upstream of or within, IMP PMID:20371806
